Relations of Homo sapiens SERTAD2 in curated interaction databases, through Pathway Commons

SERTAD2 interacts with AIRIM (IntAct/BioGRID) [PMID 32296183]; ATG12 (IntAct/BioGRID) [PMID 32296183]; CDC7 (IntAct/BioGRID) [PMID 32296183]; CKS1B (IntAct/BioGRID) [PMID 32296183]; CREBBP (HPRD) [PMID 16098148]; CTNNA3 (IntAct/BioGRID) [PMID 32296183]; E2F1 (HPRD) [PMID 11331592]; ELAVL1 (BioGRID) [PMID 19322201]; EP300 (BioGRID) [PMID 33961781]; ESPNL (IntAct/BioGRID) [PMID 32296183]; HAPLN3 (BioGRID) [PMID 33961781]; HELLS (IntAct/BioGRID) [PMID 32296183]; IGFN1 (IntAct/BioGRID) [PMID 32296183]; KAT2B (BioGRID) [PMID 17141982]; KAT5 (IntAct/BioGRID) [PMID 32296183]; PARVG (IntAct/BioGRID) [PMID 32296183]; PIK3R3 (IntAct/BioGRID) [PMID 32296183]; PLA2G6 (IntAct/BioGRID) [PMID 32296183]; PPP2CA (BioGRID) [PMID 33961781]; PPP2CB (BioGRID) [PMID 33961781]; PPP2R1A (BioGRID) [PMID 33961781]; PPP2R1B (BioGRID) [PMID 33961781]; PPP2R2A (BioGRID) [PMID 33961781]; PPP2R2B (BioGRID) [PMID 33961781]; PPP2R2C (BioGRID) [PMID 33961781].
SERTAD2 interacts with PPP2R2D (BioGRID) [PMID 33961781]; PRKAB2 (IntAct/BioGRID) [PMID 32296183]; STRA8 (IntAct/BioGRID) [PMID 32296183]; SUPT7L (BioGRID) [PMID 17141982]; TFDP1 (HPRD) [PMID 11331592]; TNS2 (IntAct/BioGRID) [PMID 32296183]; TRIM25 (BioGRID) [PMID 29117863]; TRIM28 (BioGRID/HPRD) [PMID 11331592, 17141982]; XPO1 (BioGRID) [PMID 17141982]; ZNF524 (IntAct/BioGRID) [PMID 32296183]; ZNF581 (IntAct/BioGRID) [PMID 32296183]; ZSCAN22 (IntAct/BioGRID) [PMID 32296183].